ZKSCAN3 (zinc finger with KRAB and SCAN domains 3)
Homo sapiens, ChEA3 tissue library, lymphatic

Content: genes co-expressed with the factor in samples of this tissue

Co-expressed genes (300):
CFAP97D1, PPP5D1P, AC016712.1, PCDHA9, SLC3A1, SLC24A2, TMEM78, ZNF674, NOS1, C2orf68, RPS6P20, ZNF527, UQCRHL, RP11-809N15.3, RP11-346I3.2, BSND, SPINK9, RP11-365F18.3, RP11-270M14.1, RP11-503N18.5, CACNG8, PPIAL4G, MEIOC, L2HGDH, PCDHB1,
RP11-111M22.2, IARS2P1, KCNA7, RP11-362F19.2, RP11-454F8.2, TSSC2, RP11-2J18.1, MS4A10, CTD-2542C24.2, CTC-479C5.12, RBM22P2, MOGAT3, ACTR3C, ORC6, SAG, AC010886.2, BORCS8, MTFMT, RP11-307A17.2, CCDC158, RHD, DDX50P1, HAP1, HMGB1P39, LRRC69,
MTND4P30, OR7E94P, LRRC57, CRIPTO3, RP11-290L7.5, PDE6A, CFAP107, RP11-229P13.2, MRPS17P1, NME6, ZNF660, RP11-339B9.1, CMB9-22P13.1, TMEM68, POU5F1B, RP3-499B10.3, PLA2G2C, RIPPLY3, IAPP, STAG3L2, C2orf81, CRYBB2P1, SVOP, SLC28A2, RP11-382D8.5,
RAD51B, RP11-486A14.1, MOG, TRMT10B, LRAT, RP13-93L13.2, ARL17B, MTND2P12, PSMD10P2, PCDHA10, GPALPP1, VWA5B1, SLCO1A2, RHBG, ZNF492, C2CD3, RP11-449H3.3, RP11-44M6.3, YWHAQP5, ZNF66, HTN3, RP11-310N16.1, ZNF396, CA6, ZNF7,
RSPH9, RP11-12J10.3, KAT7, C17orf75, TYW5, RP11-586D19.1, GPR82, RPS20P22, CCDC144CP, HYPK, HSP90AB7P, HMGB1P8, MRPL48, AIPL1, FOXL2NB, CENPC, FRRS1L, CD300LD, SLIRP-OT1, RP5-859M6.1, LINC02898, RP11-333E13.4, ZNF233, RP11-231P20.2, C4orf36,
ZNF121, CYP20A1, GUSBP5, CTD-2521M24.4, METTL22, CYP4F8, FBXO36, PCDHGA8, F2RL2, LDHBP1, ARHGAP42P4, CNOT4, GSDMA, CCDC122, AC007906.1, MARCKSL1P2, NANOG, AC012454.4, RP11-473P24.2, PMCHL1, EXOG, ZNF100, CATSPERG, ZDHHC24, CRB1,
RP11-566K19.12, SPATA21, ZNF790, ATP1B4, ZNF793, ZBTB3, ZNF568, RP11-468E2.4, LRTOMT, AC141586.5, AC073065.3, RP11-102M11.1, PAAF1, NBR2, GPR12, RBM28, RNASEK-C17orf49, ETF1P2, HNRNPA1P54, TERB1, ARSK, CDHR4, PRR27, TMEM116, VTI1A,
RP1-34L19.1, TCEANC2, XKR6, MGAT4C, DEGS2, AGBL4, TMEM130, KIF6, PRR23C, ANKRD44, CASP2, HINFP, OPHN1, ACBD7, AL354828.1, BEND2, SPACA9, ARIH2OS, AC074019.2, C9orf85, ZNG1B, P2RX5-TAX1BP3, TRIM59, CNNM2, ZNF567,
RP5-1198O20.5, TMEM40, RP11-208P4.1, CEP43, AC110926.4, SLC6A20, ZNF16, LDHAL6CP, ACTG1P9, XAGE5, WBP2NL, XKR9, NSUN4, PXMP4, WDR17, ZNF726, WDR73, SEC14L6, FAM221A, ZNF26, DNAJC16, DISP2, ORC4, SLC35E3, ZSCAN25,
FAM133DP, KLC3, CFAP299, OR13I1P, B3GNT6, SLC60A2, PCDHGA6, IZUMO1, GDPGP1, ZNF430, AC013474.4, MPLKIP, ARID4B, MKRN9P, PRR19, PABPC1P11, ZNF585A, SLC52A1, RP11-16E23.4, RP11-44D5.1, RP11-805L22.2, ABHD18, AL353898.1, OR4F13P, ZNF221,
SHPRH, CCN6, RD3, SMIM31, MPV17L, EFCAB5, CTC-539A10.7, GABRG3, CRPPA, ZNG1C, BNIP3P28, MIS18BP1, BNIP3P37, ZNF669, AP000568.2, FBXL2, AC008565.1, POU5F2, RPL21P135, TRIM72, SLC19A4P, YAF2, IGHVII-30-43, CATSPER2P1, AQP6,
PTCD1, GALR1, RP11-209M4.1, ATF7IP, SPATA17, ZNF556, DCLRE1C, TMPRSS11BNL, RP11-804M7.1, LIN28A, PDE11A, HLA-DRB6, CLNK, CRX, DIRAS2, GPR83, CDH8, DDTL, CEP135, FRG1BP, CIBAR1P2, ODCP, RP11-77H9.1, MGC2752, FBXO48
